Organism: Homo sapiens
Source: Harmonizome dataset GWASdb SNP-Disease Associations
Set type: disease
Association: gene-disease associations by manual GWAS curation
Measurement: genetic association by data aggregation from genome-wide association and other genetic association studies

Genes (341):
DHX15 MIPEP ASPA ATOH7 CDKN2B VIPR2 RSPO1 ZNF536 DENND1A SNTB1 PTPRN2 CMSS1 ZEB2 LOC100129620 LOC646021 LAMA2 DCLK1 CHEK2 FLI1 BCAS3 PML RERE FILIP1L CDC50CP MIR100HG
RFTN1 TACC2 SRPK2 MYPN SPTBN1 LRP1B ARID3A BMP6 CLSTN2 TIMELESS LOC729305 PPP1R3B PTPRD DOCK9 SCFD2 LARGE2 RPTOR MIP FHIT CDH4 DNAH9 TECRL ERI1 ADGRA2 NSMCE2
MAPK8IP1 TSHR DENND2A GATA4 PARP8 LOC100506085 CNTN5 PEX16 PRRC2C CHD4 DYNC2I2 IGSF9 CAPN9 PEX14 ESRRG BMP2 PHF21A RASGRF1 PTPA ABCA1 CTNND2 STAU2 MYH9 CELSR1 SLC44A2
ZMAT4 VAV2 TNKS CDKL1 BICC1 CEP85L ARHGAP24 LY6K ATP6V0D2 GLIS1 LOC100288181 SERPINE2 LRCH1 DENND2B MEGF11 MSRA RAB3C ALPK1 KRT26 AGAP1 ENPP1 PARVB ZNF717 CTIF PXYLP1
PEMT GPR180 SORCS3 UBASH3A DENND1C C19orf81 XYLT1 MPZL1 PAX6 COL4A3 DENND10 LHX6 ADGRV1 MOCS1 CDH13 LOC100652770 RNF125 RSU1 PTGER3 ZMYND11 PRR5 PDE11A VPS13D LOC440704 DNHD1
B4GALNT1 LY86-AS1 AKAP12 GPC5 PTPRZ1 TMTC1 DLGAP1 SLIT3 TENM4 RBMS3 ROS1 OR10J1 APOH COL18A1 TMEM132D ECE1 SDK1 DMGDH HDAC11 SMAD9 MIPEPP3 CTNNA3 NPAS3 SH2D4B MGAT5
MUSK PDZRN4 CAPN14 BBS2 SLC39A11 OTX2-AS1 DKFZp451B082 APBB2 SNX9 WDR62 ASB17 FARP1 COL22A1 PLPPR1 NTRK2 LRMDA EPAS1 IL31RA ST8SIA4 GPM6A NFASC CD96 PRKCE MTUS2 LAMC3
MTMR7 PIEZO2 KIF16B DPP10 LAMA1 GALC PLEKHA2 ZNF578 ZBTB20 C1QTNF9B TANC1 THRB C12orf42 METTL24 FLJ45831 CTNNA2 BOLA3 CCDC184 LYPD6B IGSF21 NME8 ADAMTS9 AJAP1 PARVA THSD4
PLEKHA7 TNIK PELI2 DHX34 PCDH15 PLXNA4 KSR2 ABHD17C SOX5 WIPI2 STRN LYPD6 SEC63 ERICH6B SV2B CPLANE1 VPS35L CHD2 MCPH1 BDNF-AS CPNE5 UNC5C HEATR4 PCDH7 MSH4
SFXN4 ITGBL1 THAP8 TNNI3K RBM19 PATJ FREM1 ETV6 DZIP3 EML1 DDX4 KCNK9 BABAM2 SLC1A6 CABP7 PRKG1 SRGAP3 EXOC2 CNTN3 MTUS1 FOXO1 PROM1 ANKS1B CNTN4 ANKRD30B
ABTB2 NCKAP5L ARHGDIB ARHGAP18 STARD13 KCNAB1 SIPA1L2 CNIH3 ATXN1 DDAH1 MACROD2 ENOX1 MAPRE2 ME3 RARS1 MYO18B ARSB PCDHGA1 FBXO36 MYH13 SMIM23 TAF7 GBA3 DPYD NETO1
UBE2L3 ABI3BP CASP6 SGCE PRDM10 RELN HECW2 COX7B2 ACSL5 EDIL3 MYO3B RGL1 FANCI TARBP1 SMARCA5 CSMD1 MTCL1 ICAM3 CPEB3 FRAS1 VAV3 PLD5 SLC22A13 GPATCH2L ERBB4
IRX2 SLC17A8 ST14 GRM7 ITGA11 CRYBG1 MOB1A MAP3K13 ZNF727 RBFOX1 CHURC1-FNTB NCALD HS3ST4 FAM169A ASIC2 BPIFC UNC80 FBXO41 DLEU2 CHURC1 MDGA2 EXD2 GRM4 ITIH5 SLC26A9
LDLRAD3 CNTN6 AGBL4 FCER1A ABLIM2 TMEM244 PDGFD TSPAN5 PGCKA1 ROCK1P1 MN1 CASD1 USH2A CCSER1 CACNA2D1 ZNF462

Set: myopia
A refractive error in which rays of light entering the EYE parallel to the optic axis are brought to a focus in front of the RETINA when accommodation (ACCOMMODATION, OCULAR) is relaxed. This results from an overly curved CORNEA or from the eyeball being too long from front to back. It is also called nearsightedness. (Experimental Factor Ontology, EFO_0003927)
Link: http://jjwanglab.org/gwasdb/gwasdb2/gwasdb2/go_trait/DOID:11830
